Compound: PD228309
Species: Homo sapiens
Database: Probes & Drugs

Targets (7):
- CYP2C19 (cytochrome P450 family 2 subfamily C member 19): biochemical pActivity 5.6
- ALDH1A1 (aldehyde dehydrogenase 1 family member A1): biochemical pActivity 4.4
- CYP1A2 (cytochrome P450 family 1 subfamily A member 2): biochemical pActivity 5.65
- CYP2C9 (cytochrome P450 family 2 subfamily C member 9): biochemical pActivity 5.5
- MEN1 (menin 1): biochemical pActivity 4.4
- CYP3A4 (cytochrome P450 family 3 subfamily A member 4): biochemical pActivity 5.05
- KMT2A (lysine methyltransferase 2A): biochemical pActivity 4.4
